desipramine pharmacokinetics pathway
Rattus norvegicus, Rat Genome Database Pathway Ontology annotations

The pathway of processing - absorption, distribution, metabolism or elimination - of desipramine. Genetic variations can result in changes in the availability of the drug.

Identifier: PW:0002089
Parent terms: is a desipramine drug pathway
Evidence codes: ISO sequence orthology

Genes annotated directly (3):
- Cyp2d4 (cytochrome P450, family 2, subfamily d, polypeptide 4): ISO from SMPDB
- Slc6a4 (solute carrier family 6 member 4): ISO from SMPDB
- Slc6a2 (solute carrier family 6 member 2): ISO from SMPDB
